Trichophyton rubrum CBS 118892: curated Gene Ontology annotations
Source: UniProt-GOA
Evidence codes: EXP inferred from experiment; IDA direct assay; IMP mutant phenotype; ISS sequence or structural similarity

extracellular region (cellular component, GO:0005576)
- LysM1 (Secreted LysM effector LysM1): located in, EXP PMID:30947244
- vioO1 (Monooxygenase vioO1): located in, ISS
- vioO2 (FAD-linked oxidoreductase vioO2): located in, ISS
- vioL (Multicopper oxidase vioL): located in, ISS
- LysM2 (Secreted LysM effector LysM2): located in, EXP PMID:30947244

nucleus (cellular component, GO:0005634)
- TERG_03598 (Aspartate-semialdehyde dehydrogenase): located in, ISS

L-homoserine biosynthetic process (biological process, GO:0009090)
- TERG_03598: involved in, IDA PMID:26869335

L-threonine biosynthetic process (biological process, GO:0009088)
- TERG_03598: involved in, IDA PMID:26869335

xenobiotic detoxification by transmembrane export across the plasma membrane (biological process, GO:1990961)
- MDR3 (ABC multidrug transporter MDR3): involved in, IMP PMID:31501141

ABC-type azole transporter activity (molecular function, GO:0140394)
- MDR3: enables, IMP (part of xenobiotic detoxification by transmembrane export across the plasma membrane) PMID:31501141
- MDR2 (ABC multidrug transporter MDR2): enables, EXP PMID:33896045; enables, EXP PMID:31501141
- MDR5 (ABC multidrug transporter MDR5): enables, EXP PMID:31501141

aspartate-semialdehyde dehydrogenase (NADP+) activity (molecular function, GO:0004073)
- TERG_03598: enables, IDA PMID:26869335

sphingomyelin phosphodiesterase D activity (molecular function, GO:0050290)
- TERG_01406 (Sphingomyelinase D): enables, ISS
